Disease: mouth disease
Species: Danio rerio
Database: Alliance of Genome Resources disease annotations
Description: A gastrointestinal system disease that is located in the mouth.
Identifier: DOID:403
Synonyms: mouth diseases
Parent terms: is a sensory system disease; is a gastrointestinal system disease; is a Stomatognathic Diseases
Child terms with annotated genes: oral cavity carcinoma in situ (1); dental radicular dysplasia (1); mucositis (9); salivary gland disease (109); tooth disease (144); tongue disease (75); Behcet's disease (95); facial nerve disease (38); periodontal disease (102); oral submucous fibrosis (11); Mouth Abnormalities (91); Mouth Neoplasms (180); lip disease (111); stomatitis (26); oral mucosa leukoplakia (20)
Further genes annotated only to more specific terms: 560
Evidence codes: IEA electronic annotation

Associated genes (62):
- ccl38.1 (chemokine (C-C motif) ligand 38, duplicate 1): implicated via orthology, IEA based on CCL2 (Hsa)
- gstt1a (glutathione S-transferase theta 1a): implicated via orthology, IEA based on GSTT1 (Hsa)
- plaub (plasminogen activator, urokinase b): implicated via orthology, IEA based on PLAU (Hsa)
- stat4 (signal transducer and activator of transcription 4): implicated via orthology, IEA based on STAT4 (Hsa)
- ccl20a.4 (C-C motif chemokine ligand 20a, duplicate 4): marker via orthology, IEA based on CCL20 (Hsa)
- ets1 (ETS proto-oncogene 1, transcription factor): marker via orthology, IEA based on Ets1 (Rno)
- nras (NRAS proto-oncogene, GTPase): marker via orthology, IEA based on Nras (Rno)
- tbx21 (T-box transcription factor 21): marker via orthology, IEA based on Tbx21 (Rno)
- plaua (plasminogen activator, urokinase a): implicated via orthology, IEA based on PLAU (Hsa)
- erbb3b (erb-b2 receptor tyrosine kinase 3b): marker via orthology, IEA based on Erbb3 (Rno)
- cdkn1a (cyclin dependent kinase inhibitor 1A): marker via orthology, IEA based on CDKN1A (Hsa)
- ccr6a (C-C motif chemokine receptor 6a): marker via orthology, IEA based on CCR6 (Hsa)
- hrasb (HRas proto-oncogene, GTPase b): marker via orthology, IEA based on Hras (Rno)
- sod2 (superoxide dismutase 2, mitochondrial): implicated via orthology, IEA based on SOD2 (Hsa)
- gstt1b (glutathione S-transferase theta 1b): implicated via orthology, IEA based on GSTT1 (Hsa)
- gstm.1 (glutathione S-transferase mu, tandem duplicate 1): implicated via orthology, IEA based on GSTM1 (Hsa)
- si:dkey-78a14.5 (si:dkey-78a14.5): implicated via orthology, IEA based on NAT2 (Hsa)
- ccl20a.3 (C-C motif chemokine ligand 20a, duplicate 3): marker via orthology, IEA based on CCL20 (Hsa)
- si:rp71-1f1.5 (si:rp71-1f1.5): implicated via orthology, IEA based on NAT2 (Hsa)
- mmp2 (matrix metallopeptidase 2): marker via orthology, IEA based on MMP2 (Hsa)
- hspd1 (heat shock protein family D (Hsp60) member 1): marker via orthology, IEA based on HSPD1 (Hsa)
- ccr11.1 (chemokine (C-C motif) receptor 11.1): marker via orthology, IEA based on CCR5 (Hsa) | implicated via orthology, IEA based on CCR2 (Hsa)
- ercc2 (ERCC excision repair 2, TFIIH core complex helicase subunit): implicated via orthology, IEA based on ERCC2 (Hsa)
- si:dkey-78a14.4 (si:dkey-78a14.4): implicated via orthology, IEA based on NAT2 (Hsa)
- csf1a (colony stimulating factor 1a (macrophage)): implicated via orthology, IEA based on Csf1 (Rno)
- xrcc1 (X-ray repair complementing 1): implicated via orthology, IEA based on XRCC1 (Hsa)
- crp3 (C-reactive protein 3): marker via orthology, IEA based on Crp (Rno)
- dnmt3bb.3 (DNA methyltransferase beta, tandem duplicate b.3): marker via orthology, IEA based on DNMT3B (Hsa) | implicated via orthology, IEA based on DNMT3B (Hsa)
- bmp4 (bone morphogenetic protein 4): marker via orthology, IEA based on BMP4 (Hsa)
- fgfr1b (fibroblast growth factor receptor 1b): marker via orthology, IEA based on Fgfr1 (Rno)
- fubp1 (far upstream element binding protein 1): marker via orthology, IEA based on FUBP1 (Hsa)
- cbr1 (carbonyl reductase 1): marker via orthology, IEA based on CBR3 (Hsa)
- erbb3a (erb-b2 receptor tyrosine kinase 3a): marker via orthology, IEA based on Erbb3 (Rno)
- kif4 (kinesin family member 4): implicated via orthology, IEA based on KIF4A (Hsa)
- dnmt3bb.1 (DNA methyltransferase 3 beta, tandem duplicate b.1): implicated via orthology, IEA based on DNMT3B (Hsa) | marker via orthology, IEA based on DNMT3B (Hsa)
- zgc:101040 (zgc:101040): implicated via orthology, IEA based on NAT2 (Hsa)
- dnmt3bb.2 (DNA methyltransferase 3 beta, tandem duplicate b.2): implicated via orthology, IEA based on DNMT3B (Hsa) | marker via orthology, IEA based on DNMT3B (Hsa)
- tlr4ba (toll-like receptor 4b, duplicate a): marker via orthology, IEA based on TLR4 (Hsa)
- crp4 (C-reactive protein 4): marker via orthology, IEA based on Crp (Rno)
- dnmt1 (DNA methyltransferase 1): marker via orthology, IEA based on DNMT1 (Hsa)
- crp7 (C-reactive protein 7): marker via orthology, IEA based on Crp (Rno)
- csf1b (colony stimulating factor 1b (macrophage)): implicated via orthology, IEA based on Csf1 (Rno)
- tp53 (tumor protein p53): marker via orthology, IEA based on TP53 (Hsa), Tp53 (Rno) | implicated via orthology, IEA based on TP53 (Hsa)
- zgc:103601 (zgc:103601): implicated via orthology, IEA based on NAT2 (Hsa)
- akap11 (A-kinase anchoring protein 11): marker via orthology, IEA based on AKAP11 (Hsa)
- ccl20b (C-C motif chemokine ligand 20b): marker via orthology, IEA based on CCL20 (Hsa)
- tlr2 (toll-like receptor 2): marker via orthology, IEA based on TLR2 (Hsa)
- ptgs2a (prostaglandin-endoperoxide synthase 2a): implicated via orthology, IEA based on Ptgs2 (Rno)
- hrasa (HRas proto-oncogene, GTPase a): marker via orthology, IEA based on Hras (Rno)
- apcs (amyloid P component, serum): marker via orthology, IEA based on Crp (Rno)
- ptgs2b (prostaglandin-endoperoxide synthase 2b): implicated via orthology, IEA based on Ptgs2 (Rno)
- il6 (interleukin 6 (interferon, beta 2)): marker via orthology, IEA based on IL6 (Hsa)
- gstm.2 (glutathione S-transferase mu tandem duplicate 2): implicated via orthology, IEA based on GSTM1 (Hsa)
- ccl38.6 (chemokine (C-C motif) ligand 38, duplicate 6): implicated via orthology, IEA based on CCL2 (Hsa)
- ccl20l (C-C motif chemokine ligand 20-like): marker via orthology, IEA based on CCL20 (Hsa)
- ccr2 (C-C motif chemokine receptor 2): implicated via orthology, IEA based on CCR2 (Hsa) | marker via orthology, IEA based on CCR5 (Hsa)
- fgfr1a (fibroblast growth factor receptor 1a): marker via orthology, IEA based on Fgfr1 (Rno)
- erbb2 (erb-b2 receptor tyrosine kinase 2): marker via orthology, IEA based on Erbb2 (Rno)
- dnmt3ba (DNA methyltransferase 3 beta, duplicate a): implicated via orthology, IEA based on DNMT3B (Hsa) | marker via orthology, IEA based on DNMT3B (Hsa)
- crp6 (C-reactive protein 6): marker via orthology, IEA based on Crp (Rno)
- ccr6b (C-C motif chemokine receptor 6b): marker via orthology, IEA based on CCR6 (Hsa)
- tlr9 (toll-like receptor 9): marker via orthology, IEA based on TLR9 (Hsa)
